GO0032795 heterotrimeric g protein binding
Rattus norvegicus, miEAA, miRWalk GO mature

microRNAs (3):
- rno-miR-150-5p
- rno-miR-290
- rno-miR-342-3p
